Organism: Homo sapiens
Source: Harmonizome dataset GeneSigDB Published Gene Signatures
Set type: PubMedID
Association: gene-PubMedID associations by PubMedID of publication reporting gene signature
Measurement: association by data aggregation

Genes (69):
PCDH7, FOS, MICB, CYP1B1, CD70, ITGB5, GBP1, MMP9, VEGFA, CDCP1, S100P, TYMP, CXCL8, HMOX1, DLEU2, TMEM267, JAG1, AMIGO2, PI3, RELB, RGS2, FOSL1, CXCL1, ZNF236, VEZT,
CUL2, RGCC, LIPG, CLDN1, TFPI2, TMT1A, FAS, ANGPTL4, SLC4A7, HMGCS1, IL6, NUP58, SERPINE1, NFKB2, GDF15, ADGRE2, ATP1B4, FAM153A, UPF1, GLIPR1, COL7A1, SNCG, F3, HMGA2, EREG,
NQO1, RAB33B, S100A9, TLR2, SPHK1, KPNA6, CXCL2, B3GAT3, TNFAIP3, MZF1, MSMO1, ITGA5, TNFRSF6B, MAP3K14, PMEPA1, ITGB6, DDA1, KRT6A, KLF4

Set: 16024939-Table1
Study: PMID:16024939
Link: http://genesigdb.org/genesigdb/signaturedetail.jsp?signatureId=16024939-Table1
